Organism: Mus musculus
Source: Gene Ontology annotations
Aspect: biological process
Evidence codes: IBA biological aspect of ancestor; IDA direct assay; IEA electronic annotation; IGI genetic interaction; IMP mutant phenotype; ISO sequence orthology

Genes annotated directly (14):
- Dhh (desert hedgehog): acts upstream of or within, IGI with Sf1 PMID:17495005
- Dmrt1 (doublesex and mab-3 related transcription factor 1): involved in, IMP PMID:11040213; IMP PMID:20007774; IMP PMID:20951351
- Fgf9 (fibroblast growth factor 9): acts upstream of or within, IGI with Sox9 PMID:16700629; IGI with Sry PMID:16700629; IGI with Wnt4 PMID:16700629; IMP PMID:16700629
- Gnrh1 (gonadotropin releasing hormone 1): involved in, ISO; IEA
- Igf1r (insulin-like growth factor I receptor): acts upstream of or within, IMP PMID:14628051 | involved in, IEA
- Insr (insulin receptor): acts upstream of or within, IMP PMID:14628051 | involved in, IEA
- Insrr (insulin receptor-related receptor): acts upstream of or within, IMP PMID:14628051 | involved in, IEA
- Nr0b1 (nuclear receptor subfamily 0, group B, member 1): acts upstream of or within, IMP PMID:12679814; IGI with Sry PMID:15944188; IMP PMID:15944188
- Nr5a1 (nuclear receptor subfamily 5, group A, member 1): involved in, IEA; ISO
- Ptgdr (prostaglandin D receptor): acts upstream of or within, IMP PMID:16185683
- Sf1 (splicing factor 1): acts upstream of or within, IGI with Dhh PMID:17495005
- Six4 (sine oculis-related homeobox 4): involved in, IMP PMID:23987514
- Sox9 (SRY (sex determining region Y)-box 9): acts upstream of or within, IGI with Fgf9 PMID:16700629; IGI with Sry PMID:16700629
- Sry (sex determining region of Chr Y): acts upstream of or within, IGI with Nr0b1 PMID:15879091; IGI with Fgf9 PMID:16700629; IGI with Sox9 PMID:16700629 | involved in, IDA PMID:33004521; IBA

Further genes annotated to more specific terms (2):
- Ar (androgen receptor)
- Map3k4 (mitogen-activated protein kinase kinase kinase 4)

GO term: male sex determination
The specification of male sex of an individual organism.
Identifier: GO:0030238
Parent terms: is a sex determination; part of multicellular organism development
Child terms with annotated genes: male germ-line sex determination (2); male somatic sex determination (1)
